Relations of Homo sapiens FZD4 in MSigDB transcription factor motif sets, through Pathway Commons

FZD4 has its expression controlled by CEBPG; CRX; ESR1; GATA1; GATA3; LMO2; NF1; PAX4; PITX2; POU2F1; SP1; TCF3.